fructose 6-phosphate metabolic process
Bos taurus, Gene Ontology annotations

The chemical reactions and pathways involving fructose 6-phosphate, also known as F6P. The D-enantiomer is an important intermediate in glycolysis, gluconeogenesis, and fructose metabolism.

Identifier: GO:0006002
Synonyms: fructose 6-phosphate metabolism
Parent terms: is a organophosphate metabolic process; is a carbohydrate derivative metabolic process
Child terms with annotated genes: mannose to fructose-6-phosphate catabolic process (1)
Aspect: biological process
Evidence codes: IBA biological aspect of ancestor; IEA electronic annotation; ISS sequence or structural similarity

Genes annotated directly (7):
- PFKM (phosphofructokinase, muscle): involved in, IEA; IBA
- PFKL (phosphofructokinase, liver type): involved in, IEA; IBA
- PFKP (phosphofructokinase, platelet): involved in, IEA; IBA
- GFPT1 (glutamine--fructose-6-phosphate transaminase 1): involved in, IEA
- FBP1 (fructose-bisphosphatase 1): involved in, ISS
- GFPT2 (glutamine-fructose-6-phosphate transaminase 2): involved in, IBA
- HK1 (hexokinase 1): involved in, ISS

Further genes annotated to more specific terms (1):
- MPI (mannose phosphate isomerase)
